Organism: Candida albicans SC5314
Source: Gene Ontology annotations
Aspect: molecular function
Evidence codes: IGI genetic interaction

Genes annotated directly (2):
- CDR1 (ATP-binding cassette multidrug transporter): enables, IGI with CGD:CAL0000197349 PMID:11870854
- CDR2 (Cdr2p): enables, IGI with CGD:CAL0000186516 PMID:11870854

GO term: phosphatidylserine floppase activity
Catalysis of the movement of phosphatidylserine from the cytosolic to the exoplasmic leaflet of a membrane, using energy from the hydrolysis of ATP.
Identifier: GO:0090556
Synonyms: phosphatidylserine floppase activity (cytosolic to exoplasmic leaflet)
Parent terms: is a floppase activity
